Edg-2 lysophosphatidic acid receptor binding
Gallus gallus, Gene Ontology annotations

Binding to an Edg-2 lysophosphatidic acid receptor.

Identifier: GO:0031755
Synonyms: LPA1 receptor binding
Parent terms: is a endothelial differentiation G protein-coupled receptor binding
Aspect: molecular function
Evidence codes: IEA electronic annotation

Genes annotated directly (2):
- GRK2 (G protein-coupled receptor kinase 2): enables, IEA
- RALA (RAS like proto-oncogene A): enables, IEA
